Disease: nonphotosensitive trichothiodystrophy 7
Species: Homo sapiens
Database: Rat Genome Database disease ontology annotations
Description: A nonphotosensitive trichothiodystrophy characterized by cysteine- and threonine-deficient hair that displays a diagnostic alternating light and dark 'tiger-tail' banding pattern under polarization microscopy, as well as ichthyosis that has material basis in homozygous or compound heterozygous mutation in the TARS1 gene on chromosome 5p13.3.
Identifier: DOID:0111870
Synonyms: TARS1-RELATED CONDITION; TTD7
Parent terms: is a autosomal recessive disease; is a nonphotosensitive trichothiodystrophy
Evidence codes: IAGP association of genotype and phenotype

Genes annotated directly (1):
- TARS1 (threonyl-tRNA synthetase 1): IAGP from ClinVar; IAGP from OMIM; IAGP from ClinVar PMID:25741868
